PMC9945105-Table4.XLSX-down-Unnamed 0
Homo sapiens, Enrichr library Rummagene signatures

Study: PMC9945105
Set type: gene sets mined from supplementary tables of open-access papers
Resource: https://rummagene.com/

Labelled down (304):
CD8A, CEP68, ZNF239, EPHA1, PTGDR, NCALD, TNFRSF25, TSHZ2, CDH2, DCUN1D4, ITK, RADX, GCSAM, RPS26, SIDT1, PEBP1, CDR2, DHRS3, OSBPL10, ANKRD55, STMN3, PLEKHG4, TRIM23, FCRL2, PASK,
FCGBP, PRAG1, TTC3, INPP4B, HSF2, FBXL16, MAP7, PAQR8, FAM171A1, NELL2, VEGFB, RETREG1, KLRG1, LARGE1, VIPR1, FBXO31, LCK, DBP, GNG7, EPHX2, GPR183, CD96, LBH, ANKRD46, BLK,
SPIB, GRAMD1C, MAL, USP47, MAN1C1, ZNF836, LAX1, WDR54, ZNF248, TBC1D4, PLCG1, NEIL2, SEPTIN1, SOX8, PURA, PIK3IP1, TC2N, CD79B, COBLL1, ZNF329, EPHA4, BANK1, STAT4, RUNDC3A, TCEA3,
ALKBH8, LDHB, PNPLA7, CCDC66, TLE2, RPL14, FBL, AXIN2, THNSL1, PTGDR2, CCN3, OLIG1, DNAJC30, TSEN54, KRT73, GZMK, NSUN5, WDCP, LANCL1, KLRB1, CD2, ZCCHC14, SH2D1B, LRIG1, ASNS,
DUSP8, TTC27, SEPTIN6, SETD6, ZNF827, P2RY10, DENND2D, FBLN5, E2F2, CNTNAP2, LRRC14, SPDL1, SLC41A1, ZNF260, CD248, ZNF395, LAMA5, GPR68, RFLNB, BEX2, THEMIS, CAMK2N1, EPHB6, SLAIN1, RAB40B,
NOP53, KRT72, NFATC3, CARMIL2, PLEKHF1, ZSCAN18, SESN1, ECHDC2, CFAP68, ITPR3, RAB40AL, ATP6V0E2, HOOK1, SLC16A10, PNMA3, NCR3, TRIB2, ITM2A, SPRY1, ORM2, CD7, ID3, ATXN1L, MEF2D, RRP1B,
E2F5, S1PR1, CRIP2, MID2, CD79A, PWWP3A, RPS3, ATF7IP2, ORM1, SIT1, DCAF4L1, ZFP14, COCH, SPNS3, PRKCQ, DRC2, PTGDS, LIMA1, LCMT2, PVRIG, ACKR3, CBR3, STRBP, PLEKHB1, FCRL5,
ETS1, SLC7A6, CCR7, LYRM4, TXK, LDLRAP1, GPX7, RCAN3, TSPYL2, SH3YL1, EOMES, BEX1, CLIC3, CD6, FCRLA, RASGRP1, KLF12, ZFP82, CENPK, RPS26P11, TCF7, KAT6B, AGMAT, BNIP3, ACACB,
RSAD1, CD40LG, CR2, NPAT, CLYBL, CD3E, IL23A, PRKCH, PARP2, PBX4, OCIAD2, CARNS1, DMAC1, DSC1, POLR1E, NAA80, NT5E, ZNF841, SELENOM, FCRL3, GPR18, KIF5C, SUPT3H, CD5, RDH13,
BIN1, ZNF267, HPCAL4, BCL11B, RTTN, ZNF831, TUT4, NSUN5P2, CCDC102A, FHIT, HDC, SHISAL2A, CD28, DPH5, PPP3CC, LY9, FCMR, DNAJC24, LRFN3, RAB40A, SLC38A1, SERPINA10, PRSS33, PCED1B, MAP4K1,
TMEM156, DYRK2, CABIN1, DCAF4L2, SPOCK2, SKAP1, FLNB, POU2AF1, OXNAD1, SEMA4F, GSTM3, EDAR, KLHL3, LRRN3, NMT2, ABCB1, AP3M2, VPREB3, CD247, CDC25B, DOCK9, TRAF1, MFGE8, CFAP410, CACNA2D3,
FCER1A, NEMP1, MTX3, DCAF4, LEF1, CD19, TMEM238, GATA3, ICOS, PTPRCAP, EBF1, EEIG1, LRATD2, TRAT1, SLAMF1, IL7R, NSG1, CD27, FOXO1, PLCH2, ZNF23, TGM2, PPP1R13B, ATP8B2, PLEKHA1,
ITM2C, PITPNC1, TXNDC12, ZNF275
